Peripheral nerve injuries
Homo sapiens, miEAA, MNDR precursor

microRNAs (7):
hsa-mir-30e, hsa-mir-22, hsa-mir-28, hsa-mir-338, hsa-mir-423, hsa-mir-324, hsa-mir-30a
